rRNA (cytosine-C5-)-methyltransferase activity (GO:0009383)
Homo sapiens, miEAA, GO Annotations indirect mature

microRNAs (61):
hsa-miR-1-3p hsa-miR-100-5p hsa-miR-101-3p hsa-miR-10a-5p hsa-miR-1207-5p hsa-miR-1224-3p hsa-miR-1226-3p hsa-miR-1245a hsa-miR-1260a hsa-miR-1260b hsa-miR-128-3p hsa-miR-1301-3p hsa-miR-141-5p hsa-miR-150-5p hsa-miR-155-5p hsa-miR-15a-5p hsa-miR-186-3p hsa-miR-188-3p hsa-miR-197-3p hsa-miR-212-5p hsa-miR-219a-1-3p hsa-miR-222-3p hsa-miR-26b-5p hsa-miR-296-3p hsa-miR-3156-3p
hsa-miR-3174 hsa-miR-3200-3p hsa-miR-331-3p hsa-miR-342-3p hsa-miR-34a-5p hsa-miR-361-5p hsa-miR-370-3p hsa-miR-3978 hsa-miR-4261 hsa-miR-4438 hsa-miR-4736 hsa-miR-4757-5p hsa-miR-4763-3p hsa-miR-4796-3p hsa-miR-520g-3p hsa-miR-520h hsa-miR-571 hsa-miR-6077 hsa-miR-615-3p hsa-miR-6504-3p hsa-miR-651-3p hsa-miR-6513-3p hsa-miR-6744-3p hsa-miR-6778-3p hsa-miR-6813-3p
hsa-miR-6878-3p hsa-miR-6893-3p hsa-miR-7150 hsa-miR-7151-3p hsa-miR-744-5p hsa-miR-766-5p hsa-miR-8075 hsa-miR-8079 hsa-miR-873-5p hsa-miR-93-3p hsa-miR-935
